microRNA set: negative regulation of oxidoreductase activity (GO:0051354)
Species: Mus musculus
Database: miEAA, GO Annotations indirect mature

microRNAs (19):
- mmu-miR-1981-5p
- mmu-miR-105
- mmu-miR-5125
- mmu-miR-743a-3p
- mmu-miR-294-3p
- mmu-miR-295-3p
- mmu-miR-5127
- mmu-miR-302b-3p
- mmu-miR-767
- mmu-miR-302d-3p
- mmu-miR-291a-3p
- mmu-miR-1843a-5p
- mmu-miR-1971
- mmu-miR-302a-3p
- mmu-miR-743b-3p
- mmu-miR-3110-5p
- mmu-miR-377-3p
- mmu-miR-770-5p
- mmu-miR-150-5p
